tegmental
Homo sapiens, Harmonizome dataset GeneRIF Biological Term Annotations

Set type: biological term
Association: gene-biological term associations from literature-supported statements describing functions of genes
Measurement: association by literature curation

Genes (9):
- KCNJ6 (potassium inwardly rectifying channel subfamily J member 6)
- OTX2 (orthodenticle homeobox 2)
- AKT1 (AKT serine/threonine kinase 1)
- GRM3 (glutamate metabotropic receptor 3)
- TAAR1 (trace amine associated receptor 1)
- FLOT1 (flotillin 1)
- LEPR (leptin receptor)
- SLC17A6 (solute carrier family 17 member 6)
- GRM2 (glutamate metabotropic receptor 2)
